Organism: Homo sapiens
Source: RegNetwork

Targets (3):
DIP2A, MSX2, NCOA2

Regulator: DLX2 (distal-less homeobox 2)
